# immune effector process

Organism: Rattus norvegicus
Source: Gene Ontology annotations
Aspect: biological process
Further genes annotated only to more specific terms: 376
Evidence codes: IEA electronic annotation; ISO sequence orthology

Any process of the immune system that executes a component of an immune response. An effector immune process takes place after its activation.

Genes annotated directly (1):
- Fcgr2b (Fc gamma receptor 2B): involved in, ISO

Genes annotated directly: involved in, IEA (4):
Tcam1 Mpo Tlr4 Tyrobp

Identifier: GO:0002252
Parent terms: is a immune system process
Child terms with annotated genes: cell activation involved in immune response (197); granuloma formation (3); immune complex clearance (3); leukocyte mediated immunity (219); leukocyte migration involved in immune response (3); respiratory burst involved in defense response (7); complement activation (42); opsonization (10); leukocyte degranulation (39)
